Organism: Homo sapiens
Source: ChEA3 tissue library, innate immunity
Content: genes co-expressed with the factor in samples of this tissue

Co-expressed genes (300):
NSL1, OXSM, CUZD1, CDC40, TFB1M, TANGO2, KLHDC1, COQ10A, TMEM243, PPP1R3E, ANAPC5, DBNL, TARBP2, VPS26C, COQ6, IRAK4, RBM45, POLR3K, RNF113A, RIC8A, POP5, ORMDL1, PTPRCAP, C16orf95, ZFAND2B,
RNF216, RP11-678L1.1, SRSF7, TSEN54, MMP20, GYG1, NUDT22, CIB1, DERA, DGLUCY, HMGCL, GFUS, HENMT1, KRT72, ZNF689, TTC31, RWDD2B, CNEP1R1, SLC25A39, CHST14, MUTYH, EFCAB8, CDK5RAP1, RBIS, MRPL16,
NUP85, METTL23, LIAS, TATDN3, C11orf98, ATP6V0E1, SNAP23, UBL7, ANAPC16, DCXR, SLC22A5, NDUFS3, VPS11, WASHC3, HACL1, GBGT1, RP11-113D6.10, MPV17L2, WDR53, TPRG1L, CYBC1, ACSF3, CD247, IGHV4-31, IDH3B,
ZNF658B, ZNF564, DDX28, IKZF3, DAGLB, MAF1, TRAPPC4, OAZ1, SAMD3, ZNF846, FRMD8P1, DDB2, ZNF32, ORAI3, UROD, TMEM39B, VTI1A, SUV39H2, PTER, RNF135, RP11-848P1.9, FBXO4, SLC25A11, COX15, KCTD11,
EIF2B4, FCRL1, TNFRSF13B, MYL12B, ABHD11, WDR89, SLC25A5, PCED1B, HLA-E, PTPN6, AKR1A1, SPSB2, HMGN1P10, ALDH16A1, PCK2, SMIM20, AIP, ARPC1B, GRHPR, SLC35F6, QARS, MRPS31, POLR1H, ZNF552, APEX2,
CC2D2B, SLC50A1, KRT73, RPP30, ZKSCAN4, CHCHD2, CREB3L4, RP11-23J18.1, MFNG, VMA12, WDR55, NUDT16L2P, RP4-809F4.1, ANAPC10, CTC-457E21.5, DRAM2, MRPS7, MRPL34, INTS10, SERP1, XXBAC-BPG181B23.6, RANGRF, SLC7A6OS, RPSAP43, ACO2,
GEMIN2, CCDC22, YARS2, PSMB6, TFEB, RPS6KB2, DDX49, AC008746.5, PIF1, RP11-526D8.11, HPS1, COA3, AC006946.12, NLRC3, METTL17, ASPSCR1, MYOT, GGA2, SNX17, TANGO6, METTL25B, PRKAG1, KBTBD3, RETREG3, DOK1,
CPNE5, VPS33A, AC144530.1, CCDC77, TMEM109, NSUN5P2, CTC1, DQX1, IGLV1-47, RP11-436H11.1, AC012513.4, RP11-157F20.1, TAS2R43, ATP5PD, RP11-532F6.2, AC009245.3, ATP8A2P3, CZIB, BECN1, LRRC56, TDP1, CIAO2A, RP11-320L11.2, OMA1, TTC12,
ATG10, BCS1L, ATG4A, METTL25, CYB561D2, TAS1R3, CMTR2, DEF8, ZNF582, CHEK2, RPL31P52, GSS, SGSM3, RNF138P1, ATRAID, IGKV3-15, NDUFV1, C20orf204, ZSWIM7, ACADS, COPS3, PARK7, RP11-613M5.2, TSG101, ZNF816-ZNF321P,
GPS1, TMEM141, IDE, HOPX, CD19, RP11-263C24.3, TUBGCP6, SLC25A3, GTF2H2B, UQCC3, SLC68A1, NIT2, TBC1D27P, RPL3P8, RP11-280O24.3, PSMA7, ARL11, GPHRB, ANXA7, KRT8P3, RP11-562A8.1, ASTE1, RP11-322D14.1, ACTG1P9, DNAJC30,
TMEM256P2, ZNF736, C19orf44, IGHV3-11, ZNF586, RP11-403I13.10, DUX4L19, ZNF29P, NDUFB4P8, SASH3, RP11-777F6.3, CCNQ, AC141272.1, FAABTP, HPR, TOP3B, TRAIP, HLA-Z, DUX4L16, WDR70, EIF2B3, AC010086.1, VPS16, CHRNG, MITD1,
HELQ, RP5-892G5.2, CYMP, GSTK1, RP11-760D2.12, OR2X1P, HMGN2P30, TRAV18, FAM204BP, RPS27P22, OR1S1, RHOQP1, AC009945.4, CYB561A3, CTD-2195M18.2, OR5D14, OR4K17, TBCK, MTCO2P3, NDUFA5P3, RP11-70K10.2, RP11-526K21.2, ANXA4, RP11-106D4.3, CTD-3233P19.7

Transcription factor: ZNF18 (zinc finger protein 18)
